Organism: Saccharomyces cerevisiae S288C
Source: Gene Ontology annotations
Aspect: cellular component
Evidence codes: IBA biological aspect of ancestor; IDA direct assay; IEA electronic annotation; IPI physical interaction

Genes annotated directly (2):
- SUP45: part of, IDA PMID:34413231; IDA PMID:7556078; IPI PMID:9111351; IBA; 1 more
- SUP35: part of, IDA PMID:34413231; IDA PMID:7556078; IPI PMID:9111351; IBA; 1 more

GO term: translation release factor complex
A heterodimeric complex involved in the release of a nascent polypeptide chain from a ribosome.
Identifier: GO:0018444
Synonyms: eukaryotic peptide chain release factor
Parent terms: is a protein-containing complex; part of cytoplasm
